Gene list: hsa-miR-4504
Species: Homo sapiens
Database: Harmonizome dataset TargetScan Predicted Nonconserved microRNA Targets
Link: http://www.targetscan.org/cgi-bin/targetscan/vert_70/targetscan.cgi?mirg=hsa-miR-4504
Set type: microRNA
Association: target gene-microRNA associations predicted using nonconserved miRNA seed sequences
Measurement: association by computational motif search

Genes (413):
COPG2, PGK1, BMX, NHLRC3, ARPC1A, IL22RA2, OSTM1, CLU, APPL1, PYCR2, ARHGEF26, EXOC6, ENPP3, CDC14B, NRG1, SMCHD1, PALLD, GON7, PSMB6, LPIN1, NKAIN3, TKTL2, SNAP23, KATNAL1, SCRN3,
DYNC2I1, PLET1, ZNF546, PPP2R1B, SLCO1C1, SEMA3C, KDM4D, PPP1R17, GPBP1, SEC11A, TBCC, MTMR8, TAF11, DNAJC24, MBD3L5, MBD3L3, LY9, MBD3L2, NCK1, DCPH1, EEF1A1, MBD3L4, TDP2, BCAM, SEC24B,
ITGAD, PLAG1, CSNK1A1L, RBM7, GAB1, ALDH1A2, PMM1, RTN4, GRHPR, PLBD1, KLHL5, SLC9A2, ZNF611, GDF11, SLC33A1, GTF2H2C_2, RALB, GTF2H2C, BNIP3L, ZNF780B, EFNA5, PRR27, FCRL4, ZNF578, ZFAND6,
USP13, HGF, ZNF254, TRIM37, ZNF681, DCDC2B, KBTBD8, MAN1C1, FERMT2, GTF2H2, GPM6B, ACOX3, MAGEA2, ACER2, MAGEA2B, PAQR9, PIERCE1, SLC10A4, ZNF530, XIRP2, PELI1, ACLY, SCN1A, PBX2, ARHGAP29,
LINC01205, HRH4, ZNF701, ZNF43, WLS, CACNG4, ZNF718, PUDP, COMMD9, RIMS2, PPP2CA, IPPK, CNNM3, DCTD, BRD3, CRTC3, TNFRSF10B, CDK17, HS6ST3, TMEM14A, DMP1, SMLR1, ADAMTS19, ATP9A, EOLA1,
NALCN, TMEM52B, B3GLCT, TIMM10, NDP, ZNF708, DCDC1, TRIOBP, HEPACAM2, RBPMS, POLR2G, GLRX5, CCR7, DENND5A, SLC25A38, UBE2V2, RPS6KB1, TUBGCP3, FMN1, CASP6, SLC16A14, PSMD14, TMEM140, ZNF85, RAB14,
ZNF761, SPIB, TCAIM, LYRM2, FBXL3, MRPS23, MATCAP2, PWWP2B, MIGA2, UPF1, TEX19, ZNF250, ANP32E, MZT2A, WIPF3, PGCKA1, RAI14, TNR, NIPSNAP3A, FYB1, HEATR4, LMBRD1, DNAJA4, COBLL1, C4orf46,
FBXO30, LRRC55, HECTD2, CYP8B1, GABRE, ZNF138, SULF2, ITGBL1, IFRD2, SLN, RNF114, CD274, AREG, CSGALNACT2, ASB8, ZNF273, FAM117A, SPTLC3, FSHB, EIF2S1, SQOR, ETS1, FTSJ1, UPP2, OSMR,
VPS39, UBE2A, TTC14, PIWIL1, STK3, TEX22, ZNF100, SLC22A15, SLC30A8, PM20D1, HABP4, TYW1B, ATG7, LAMC2, PRR16, NUDT16, TYW1, POPDC1, SLC35E1, MTF2, MACO1, CTSB, PCDH15, HIC2, ATP5PF,
FBXL18, DTL, ZNF451, ECT2, MOXD1, ARID4A, STATH, GM2A, SNX20, ATXN7L1, TESMIN, UACA, CCR9, CEACAM7, KDM3B, C1GALT1, GINS4, MYH1, ASCC3, ZNF618, CSKMT, IMMP2L, CREB1, XRRA1, WWTR1,
HNRNPA3, POLDIP3, CD53, DBT, GRK3, EPM2A, BCL7B, VMP1, NPHS2, MMP3, ITPR1, C1R, SPINK5, COQ2, ZPLD1, SDC2, SF3B3, SBSN, PHKB, FLT3, PLRG1, THAP9, FBXO22, FAHD1, FGF14,
KLHL13, ARSL, PRY2, GOSR2, GBP5, PRY, TRPC6, STAMBP, ACSL1, NUDT4, SGCD, C5orf63, SLF2, PLXDC1, ABCA8, C3orf70, SLC12A1, FNIP1, ZZZ3, MCIDAS, PRKN, LMF1, ARHGAP20, ALG2, TMEM106B,
SPRR2A, TRAPPC1, TBC1D9, NAXD, CHM, SLC6A14, CREBRF, MCAT, F11, GCH1, UNC80, TADA2B, MYO3B, FYCO1, IL26, IFT25, ZNF404, TIPIN, LUC7L2, TRMT61A, TFCP2L1, IGF2, RNF11, BTC, GTPBP4,
OSBPL2, LRRK2, SART3, CXCL9, BDKRB2, RHOA, RNF112, DOCK8-AS1, CRYBG1, RAB21, SLC47A2, FN1, RNPS1, ZNF614, ENTPD3, THBS1, ITK, ACOX1, SPRR2B, PTPN22, DDX23, RAB6C, PRNP, RABL3, ZNF805,
ISCA1, ZNF532, ZNF570, KIAA1210, ELAC1, NF1, TFEC, RBP1, RAB23, SPRR2E, EPB41L5, PFKM, ACTL6A, ZNF468, ECT2L, MYH4, MAPKAPK3, KIF9, RMDN3, LAMA5, ANKRD17, RNF180, TMEM39A, A1CF, USH2A,
UBE2D3, LECT2, OLR1, KPNA1, NAAA, CD36, ZNF91, CDC42SE2, R3HDM1, TSPAN31, ZNF594, ARHGEF7, PDZD2, ATG5, DHRSX, TKTL1, GABBR1, IQCJ, PDK3, KLF11, TBCK, IFI44L, NXPH2, NIPSNAP3B, IL16,
CCDC71L, COQ5, NECAB3, DZIP1, VWA3B, PLA2R1, MAP3K1, VASH1, ZNF28, ZDBF2, CDCA7, TMEM8B, LOC728392
